Phenotype: Tessier number 13 facial cleft
Species: Homo sapiens
Database: Human Phenotype Ontology gene annotations
Description: There is a paramedian frontal encephalocele and a soft tissue cleft that passes medial to an intact eyebrow. The frontal bone shows a paramedian bony cleft with an associated encephalocele. The olfactory groove, cribriform plate, and ethmoid sinus are all increased in transverse diameter, resulting in hypertelorism. The cleft extends medially to the undisturbed eyebrow to end in a short paramedian frontal widow's peak. The bony cleft begins in the region of the nasal bone and extends superiorly through the full height of the frontal bone. Posteriorly, the cleft extends through the cribriform plate and ethmoid sinus as far as the lesser wing and body of the sphenoid. The pterygoid processes are anatomically normal, but they are displaced laterally from the midline on the cleft side. There is orbital hypertelorism below and asymmetry of the floor of the anterior cranial fossa above.
Identifier: HP:0031585
Parent terms: is a Paramedian facial cleft

Genes with this phenotype in their diseases (1):
- ALX4 (ALX homeobox 4): frontonasal dysplasia with alopecia and genital anomaly (OMIM:613451, 1/2)
